Set: larynx
Species: Homo sapiens
Database: Harmonizome dataset GeneRIF Biological Term Annotations
Description: The modified upper part of the trachea of air-breathing vertebrates that in humans, most other mammals, and a few lower forms contains the vocal cords. (BRENDA Tissue and Enzyme Source Ontology, BTO_0001208)
Set type: biological term
Association: gene-biological term associations from literature-supported statements describing functions of genes
Measurement: association by literature curation

Genes (64):
KRAS, NAT1, DEK, BCL2, CDH1, XRCC3, EGF, RBP1, TP53, BIRC5, CDKN2A, NRAS, ERBB2, MMP3, PCNA, TUSC3, HRAS, MIR657, DNMT1, PGR, TGFB1, CCND1, SHMT1, MIR1287, MIR34A,
GPR87, FOXP3, STK11, XRCC1, NAT2, MLH1, FAS, THAP1, DDC, DNMT3B, RECQL5, OGG1, CD44, PTEN, MYC, EPCAM, NBN, TACSTD2, VEGFA, FOXO1, ADAR, SOX2, MMP7, MAPK1, EGFR,
APOA1, MTA1, TERT, MTHFR, ADH1C, BCL2L12, MKI67, PGF, AHNAK, MTR, ERCC4, HIF1A, MTHFD1, CD274
